Organism: Homo sapiens
Source: MSigDB 2026.2.Hs, GO biological process

Members (250):
ACTN3, ADA, ADA2, ADAMTS12, ADAMTS20, ADAMTS4, ADPGK, ALDH1A1, ALDOA, ALDOB, ALDOC, AMDHD2, AMPD3, AOAH, APP, ARL2, ARNT, ARSA, ARSB, BPGM, BTK, CBFA2T3, CD44, CDA, CEMIP,
CEMIP2, CHI3L1, CHI3L2, CHIA, CHIT1, CST3, CTBS, CTSL, DCTPP1, DERA, DNPH1, DPYD, DPYS, DUT, EDEM1, EDEM2, EDEM3, EIF6, ENO1, ENO2, ENO3, ENO4, ENPP4, ENPP7, ENTPD1,
ENTPD4, ENTPD5, ENTPD6, ENTPD7, EP300, FBP1, FBXO17, FBXO2, FBXO27, FBXO44, FBXO6, FGF2, FLCN, FOXK1, FOXK2, FUCA1, FUCA2, GALC, GALNS, GAPDH, GAPDHS, GBA1, GBA2, GBA3, GCK,
GCKR, GDA, GIT1, GLA, GLB1, GM2A, GNAT1, GNPDA1, GNPDA2, GNS, GPC1, GPD1, GPD1L, GPI, GUSB, HDAC4, HEXA, HEXB, HGSNAT, HIF1A, HINT1, HK1, HK2, HK3, HKDC1,
HMMR, HPRT1, HPSE, HPSE2, HYAL1, HYAL2, HYAL3, HYAL4, IDS, IDUA, IFNG, IGF1, INS, INSR, ITPA, JMJD8, LCT, LDHA, LINC03106, LYG1, LYG2, LYVE1, M6PR, MAN1A1, MAN2B1,
MAN2B2, MANBA, MAPDA, MBD4, MIR127, MIR16-1, MIR181B1, MIR195, MLST8, MLXIPL, MMP12, MTOR, NAGA, NAGK, NAGLU, NCCRP1, NCOR1, NEIL1, NEIL2, NEU1, NEU2, NEU3, NEU4, NGLY1, NPL,
NT5C, NT5C1A, NT5C1B, NT5C2, NT5C3A, NT5DC4, NT5E, NT5M, NTHL1, NUDT1, NUDT15, NUDT16, NUDT18, NUPR1, OGA, OGG1, OGT, OVGP1, P2RX7, PDE10A, PDE1A, PDE2A, PDE4A, PDE4B, PDE4C,
PDE4D, PDE5A, PDE7A, PDE7B, PDE8A, PDE8B, PDE9A, PFKFB1, PFKFB2, PFKFB3, PFKFB4, PFKL, PFKM, PFKP, PGAM1, PGAM2, PGAM4, PGK1, PGK2, PGLYRP1, PGLYRP2, PGLYRP3, PGLYRP4, PGM1, PKLR,
PKM, PNLIPRP2, PNP, PPARA, PPP2CA, PRKAA1, PRKAA2, PRKACA, PRKAG1, PRKAG2, PRKAG3, PRKCD, PRXL2C, PSAP, PSEN1, RENBP, RPTOR, SAMHD1, SCARB2, SGSH, SIRT6, SLC2A6, SLC4A4, SLC9A1, SMPD1,
SMUG1, SPAM1, SRC, STAB2, STING1, STT3B, SULF1, SULF2, SUMF1, SUMF2, TDG, TGFB1, TIGAR, TPI1, TRIM63, TYMP, UCHL1, UCP2, UNG, UPB1, UPP1, UPP2, XDH, ZBTB20, ZBTB7A

Gene set: GOBP_CARBOHYDRATE_DERIVATIVE_CATABOLIC_PROCESS
carbohydrate derivative catabolic process
Exact source: GO:1901136
